# membrane insertase activity

Organism: Mus musculus
Source: Gene Ontology annotations
Aspect: molecular function
Evidence codes: IBA biological aspect of ancestor; IEA electronic annotation; ISO sequence orthology; ISS sequence or structural similarity

Binds transmembrane domain-containing proteins and mediates their integration into a membrane.

Genes annotated directly (13):
- Cox18 (cytochrome c oxidase assembly protein 18): enables, IEA; ISS; IBA; ISO
- Emc10 (ER membrane protein complex subunit 10): contributes to, ISS; IBA; ISO
- Emc4 (ER membrane protein complex subunit 4): contributes to, ISS; IEA; ISO
- Emc7 (ER membrane protein complex subunit 7): contributes to, ISS; IEA; ISO
- Emc8 (ER membrane protein complex subunit 8): contributes to, ISS; IBA; ISO
- Get3 (guided entry of tail-anchored proteins factor 3, ATPase): enables, ISO
- Mmgt2 (membrane magnesium transporter 2): contributes to, IBA
- Mtch1 (mitochondrial carrier 1): enables, ISS; IEA; ISO
- Mtch2 (mitochondrial carrier 2): enables, ISS; IEA; ISO
- Oxa1l (oxidase assembly 1-like): enables, IEA; ISS (part of protein insertion into mitochondrial inner membrane from matrix; occurs in mitochondrial inner membrane); IBA; ISO
- Timm10 (translocase of inner mitochondrial membrane 10): enables, ISO
- Timm22 (translocase of inner mitochondrial membrane 22): enables, IEA; ISO
- Timm9 (translocase of inner mitochondrial membrane 9): enables, ISO

Genes annotated directly: contributes to, ISS; IBA; IEA; ISO (6):
- Emc1 (ER membrane protein complex subunit 1)
- Emc2 (ER membrane protein complex subunit 2)
- Emc3 (ER membrane protein complex subunit 3)
- Emc6 (ER membrane protein complex subunit 6)
- Emc9 (ER membrane protein complex subunit 9)
- Mmgt1 (membrane magnesium transporter 1)

Identifier: GO:0032977
Parent terms: is a protein carrier activity
